Choroid/astro cells, Brain
Homo sapiens, singleCellBase

Papers: Human Cortical Organoids Expose a Differential Function of GSK3 on Cortical Neurogenesis
Tissue: Brain

Markers, PMID 31607568 (1):
CXCL14
